# AGO2 (argonaute RISC catalytic component 2) (part 6 of 6)

Organism: Homo sapiens
Source: GTRD 20.06
Method: at least one ChIP-seq meta-cluster of the factor in the promoter, -1000 to +100 bp from the transcription start site

Bound genes, continued:
CC2D1B, PDK1, SSUH2, AC026954.3, RPL15, FHL1P1, FLVCR1-DT, ZNF319, ENSG00000235513, ZNF682, SLC67A2, EEF1AKMT1, CISD3, USP34-DT, AAMP, JUN, TBC1D9B, WSB1, PRP4K, MCM3AP, ACTR6, ENSG00000260352, COX19, AC023509.3, MAGED2,
PLA2G15, LRP12, ZNF839, ENSG00000261595, THUMPD3-AS1, CRYBB2P1, FAM168A, NR2C2AP, CHGB, ENSG00000263212, TAPT1-AS1, TTC21B, HIVEP1, SLC35B2, LOC124900430, AC114781.2, CHN1, ENSG00000228816, AC008115.3, RUFY1, CAPZB, MIR219A1, ENSG00000234695, THOP1, ZNF335,
TGIF2, ENSG00000255972, FHL2, ENSG00000218757, SAMD4A, DYRK1A, ESPN, AAMDC, BAG3, ENSG00000236165, AC012073.1, ENSG00000224321, DGKD, KANK2, CEP83, ENSG00000235609, ALB, DDX17, TBCB, ANKRD44, AC091271.1, DPH5, RPL13P5, AC093503.1, CTBS,
ARHGDIA, ENSG00000259155, MIX23, COG5, ADRM1, ENSG00000261423, ROBO3, CU104787.1, VASP, BHLHA15, AC018653.3, CTDNEP1, GALNT6, CEP20, ENSG00000256566, ENSG00000258101, ZNF142, IKBIP, LRP6, ANKRD42, RAD9B, ENSG00000266473, DEXI, ENSG00000260851, ERCC1,
TNFRSF25, RAB11B-AS1, C17orf58, SMC4, SH2D5, GATD3, SIRT2, MARCHF7, AC087623.1, OSBPL3, ANKRD2, FAM204A, USF2, ENSG00000275157, RPS21-DT, AC011468.1, CDH24, UBOX5-AS1, ZNF805, ORMDL1, C7orf57, ENSG00000266844, CCDC77, PTH1R, PDLIM7,
MIR150, ZFAND4, NXPH4, CCZ1B, EIF3B, VIL1, AKAP1, TMEM167A, WBP1, SKIC8, ENSG00000264668, FIP1L1, TIGD3, UNC5B, WDR83, AP001107.4, NRDC, DHRS11, ENSG00000253618, AKR1D1, CLDN24, SLC49A3, NDUFB10, ENSG00000242992, SNORD18A,
ALDH1A2, ENSG00000237580, ARX, SFN, COQ6, ENSG00000230046, PHYHIPL, CDS1, SNHG11, CBX5, RPP14, ENKUR, ZNF699, AL162231.2, HDIP1, MEN1, NQO1-DT, TNS3, KLHL5, AGPAT1, ATP5MC3, GRB10, FAM20B, CFAP57, PPIL2,
SNORD89, ST14, SUGT1P4-STRA6LP-CCDC180, HUWE1, AC006111.2, FITM2, CTNNBL1, CHAD, SCARNA17, AL136131.3, ALG3, SUPT4H1, ZNF189, RPN1, TIPARP, UBP1, MT-ND4, TJP1, SMKR1, LSM14A, AGK-DT, KDSR, LRRC28, SLC39A3, LINC03053,
FAAH, ESRP2, ENSG00000230140, WNK1, AGO1, USP1, ANK3, DIP2C, ATAD2B, RNF40, BMP4, GFOD3P, NBPF1, ZNF879, MNMIP1, RASL10B, RNF24, AC051619.4, ENSG00000259557, AC127496.5, ADPGK-AS1, C8orf49, BPIFB4, AADAT, DNAAF8,
EXOSC10, FUCA2, AC005609.2, SNORD87, CABCOCO1, CAPS2, ALDH2, LINC02963, PTPN11, PROS1, TP53I3, LRSAM1, PEX5, APPL2, AC243585.2, SPDYC, TPD52, MIR4269, CSNK2A2, AC009088.3, ENSG00000248925, AC113398.2, SKAP2, LINC01852, INPPL1,
RFC3, AHCY, PAQR8, ITGA3, PDF, SPHK1, RAD9A, PRDM4, SNX30, AL031775.1, EIF4A1, SEPTIN4-AS1, ENSG00000254553, MED26, TBC1D8-AS1, LINC02610, KIAA0930, UQCC4, LINC03146, NOP35P1, BAIAP2-DT, EMC3, ZKSCAN1, NR0B2, MYO1B,
EIF2AK2, HAL, RGS5, LOC124902827, TMEM254, ENSG00000235411, ENSG00000257384, TAF8, MBIP, TBC1D8, PHF20L1, UICLM, LARS1, DALRD3, SHOC1, RBM10, AL121672.1, LGALSL, STEAP2, GTF2F1, TEX54, ENSG00000235522, ARHGEF18, AL355001.1, TTC19,
DNAAF1, CCDC150, FBXL15, AC090826.2, RIOK1, KCTD13, FTO, RFX8, U2SURP, MCPH1, PCCA, ADAM22, H4C12, LRCH3, EIF3D, AC012181.1, JTB-DT, NAA80, ENSG00000251467, ZNF747-DT, MCM4, ZNF706, RPLP2, ENSG00000233542, RN7SL788P,
RND2, RELCH, MPLKIP, IPO4, DHFR, GNG8, RABGEF1, ZACN, MOAP1, ENSG00000231441, ENSG00000249494, CLPP, AL359182.1, LAMTOR5-AS1, KBTBD3, HDHD2, KLHL22, GOLM2, NDUFB2-AS1, CSTF3, ZNF286B, LINC01410, RBKS, LINC01778, LBX2-AS1,
ZDHHC2, PHLDA1, GAK, SDHAF2, TRPM3, NRIP1, PPM1A, RAPGEF6, RNF139-DT, ALG1, AC112907.3, ABR, RNF225, C16orf89, AC092127.1, MIR130AHG, FAM217B, ZBED5, CENPO, POLR1E, MAPK1, ENSG00000184414, EPS8L1, CALM1, EVC,
C1GALT1C1, COG7, SEMA3G, ENSG00000224097, SNORA31, RPS12, CMPK1, RBM15B, GOPC, PLPPR2, NEIL2, MTNAP1, PVT1, ZNF407-AS1, PAXBP1-AS1, MIR6859-1, RNF126, MLLT3, MARCHF6-DT, CEP170, ENSG00000265028, CEP104, MICU3, HBP1, SNAP47,
GEMIN7, ENSG00000217805, APOM, INPP5F, SALL2, MORF4L2, ALG11, QRFPR, SLC2A4, GSDMA, SMNDC1, MIR6807, SLC34A1, MEGF11, PLSCR4, RNF168, ACSL3, RHCE, ENSG00000223745, ANKRD11-DT, LINC00964, IMPDH1P10, LRIG1, ENSG00000257303, AC108751.4,
DSCR9, PPP3CA-DT, ENSG00000240761, CHSY1, TUBD1, CYB5R3, SLCO3A1, TXNDC16, KLHDC10, SRGAP2B, UBE2B, ACAD11, FBRS, TIMM8B, AP1S3, LIMD1, NT5C3B, TMEM65, ENSG00000257327, SCIN, REV3L, BUB1, LINC02762, FBXO8, TUBGCP3,
TMEM222, AC068724.1, TTC16, WDR37, ENSG00000259319, ZNF121, ALKBH1, NEK5, SNX16, CALM2, GALNT4, DNAI1, SLC38A11, BMF, RNA5SP19, ZNF692-DT, STXBP4, ZNF761, ATP5PO, SLC4A1AP, AL139123.1, LOC102724220, TRIM47, LEF1, POLR2B,
SDCCAG8, OXA1L-DT, DDX39B, ANKH, AC012485.1, WDFY3-AS2, HACL2, AL021707.3, AASDH, NUP50, CHN2, GABARAPL2, TRABD2B, ZFC3H1, SENP6, AC147067.1, ADPRM, RAB3D, MRM2, THADA, CIMIP6, LOC105371240, PPIA, COX20, ENSG00000270427,
CCDC25, FTSJ1, KMT5AP3, NSUN6, SNAP29, ANKZF1, COX6A1, TRIM56, ENSG00000283635, GSTZ1, ROR1, CIDEA, SMIM47, AC022211.3, TTF2, TRIP6, ASPSCR1, PRMT5, STPG3, EIF4G1, PICK1, UBXN8, ATXN2, MIMS1, AC034102.6,
ENSG00000248821, MEF2D, BTBD19, TMEM186, C16orf86, C3orf38, IRAK4, AC005696.2, ADGRE3, ENSG00000260865, LOC100422493, COL9A2, USP2-AS1, FKTN, CCNO-DT, HORMAD2, TFIP11-DT, CCDC116, CCDC68, CEP112, ENSG00000236017, CETP, OSR2, RPRD1B, RHBDF1,
RAB37, PLOD1, ENSG00000279539, CHMP3, EPS15, SOX15, AC008750.5, ZDHHC8, SMARCAD1-DT, AC010525.1, INAFM1, KLHL36, TMEM144, AC104365.3, AP001107.6, PABIR1, EYA3, DHRS3, GRIPAP1, UBA1, LOC124909376, PDP1, MRPL14, CARMIL2P1, ADCY9,
ENSG00000281781, JDP2, ANXA2, ELMOD3, JMJD6, ABCG2, GNPTG, ENSG00000260219, CBX8, TXNL4B, ENSG00000256030, AL160408.2, MYCBP, HLA-DMA, COPS5, REPIN1, ROM1, INTS12, PSMD11, PRKRIP1, PCNT, LAMTOR2, NRM, ZFP62, SOX10,
ENSG00000277524, ZFP30, ENSG00000218890, RPS19BP1, PGLS-DT, ATP5ME, AC106028.2, TBX6, ENSG00000197536, DUX4L18, TECPR2, FLACC1, GPD2, SLC6A12-AS1, ZNF582, ZBTB10, GFM1, EMC8, DERL3, NFATC2, ZNF233, RNF41, TMPRSS3, SMIM24, ENSG00000260493,
ZNF263, PLA2G2E, LGR4-AS1, RPA1, ENSG00000215165, LOC105372710, TRIM69, PABPC1, MRPS18A, SCNN1G, BTG2-DT, MT-TA, ZBTB4, LAPTM4A, CRTC3, ENSG00000250770, SAXO3, NSUN2, TECPR1, AL022328.3, UCK2, SEC13, SLC16A1, APP-DT, TMX2,
CTIF, HVCN1, STAT5A, GAMT, MIR132, PGAM5, PSD4, ZNF691-DT, TMEM242, DYNLL2-DT, ZNF444, CLCN2, NECAB1, VPS13D, HMCN2, UBE2E1, KIF11, AL121894.2, OPLAH, ATG9B, SERPINI1, PNP, TUFM, ENSG00000280260, AL928654.2,
ENSG00000233328, PPP1R26, ADIG, ZNF740, PWP2, SNORA71E, ENSG00000265401, SH3RF2, NEBL, KCNK12, VPS45, ENSG00000258633, TMEM62, ENSG00000259467, DCTN6, PEX1, ENSG00000200084, RBM39, PSD3, CORIN, ENSG00000280571, ATF6B, ZNF426, GCSHP5, CNIH1,
ST7L, SUGP2, NF2, MCEE, LOC124901861, HIPK1, ENSG00000202099, DHX8, ZNF503-AS2, KCTD14, SNORA61, COX6B2, ENSG00000270316, PIAS4, ENSG00000233547, SUGT1P4-STRA6LP, INTS8, RFKP3, RNH1, TRABD, LOC100419679, AC008738.7, GALNT11, LRRC47, TCIM,
IRS1, ANKRD36C, PARN, SPRTN, ACRBP, ID3, CUL4A, ARPP19, STEAP1, ENSG00000256720, SDC1, ZFP1, RNF32, RNF32-AS1, MLXIPL, SUPT20H, NPRL3, PLGRKT, PCBP2, ENSG00000279841, ANGEL1, TMEM150A, ENSG00000259054, TEDC2-AS1, ZNF513,
ENSG00000197582, MICAL3, DENND11, MIR6855, ENSG00000257052, PRPSAP1, AMZ1, TSGA10, RPL37, TMEM64, ENSG00000277572, DNAI7, ZBED3, ZNF460-AS1, ENSG00000231381, PAM16, AF111169.1, SNORD14C, ENSG00000277971, ITGB1BP1, RHOG, SIRAL2, BOLA3, SEC24B, CEP83-DT,
ENSG00000254367, HMGB2, WDR55, MIR4690, BCKDK, PSMC1, CNPY4, ELAVL3, TBCC, ENSG00000234647, NUDT19P5, DSG2, HNF1A-AS1, TUBB2BP1, ENSG00000214867, FAM222A, SLC35A3, NAAA, ENSG00000260526, MERTK, GPR176, NOXO1, SLC35D4, NPHP4, SKIL,
TMEM200A, IFNGR2, ENSG00000239607, ADCY6, AP1M1, RPUSD4, MIER2, ENSG00000279067, SCARB1, LINC00954, LYAR, BRD3OS, SYBU, TNS2-AS1, CLK1, FER, ATG4D, SCAF1, RPS24, COMMD6, TTC7A, HIPK3, RNF144B, TM2D1, POLRMT,
VPS53, AP000721.2, SMAD5, RNF130, JOSD2, SF3B2, PPFIA3, ZER1, RPGR, EEF1G, DHRS13, FNDC3A, EMC9, AC127024.4, CCNB1IP1, ZNF507, TBC1D24, SNORD14B, INHA, NOCT, PCP2, MCCC2, RRAGC-DT, RAB24, UGGT2,
SCFD1, PRMT9, PHF23, AREG, ENSG00000214796, SNORA75, SLC22A20P, CHKB, AC129510.1, DCUN1D4, LSM1, SHKBP1, GTSE1, DNAJC27, BMI1, EEIG1, SPAG1, HSPB1, RAB17-DT, MTERF3, ENSG00000176243, UBALD1, CCDC86-AS1, UFL1, LCN10,
ELFN1-AS1, ZNF200, ARID1B, AC254633.1, ENSG00000253720, TRAF7, ENSG00000230715, ALDH3A2, POGLUT2, MYBPHL, BZW2, ENSG00000278144, ENSG00000255145, ENSG00000265408, STK4, GTF2A1, FAM193B, YES1, GOLGA1, HSD11B1L, NFRKB, LIN28B, ENSG00000227540, PAFAH1B3, PLK2,
ADAP2, FSIP2, NAXD, AL645941.1, SNORD42B, EGR1, SNORD1A, SRP9, RAB5IF, EFEMP2, RNASEK, LINS1, ZNF3, KDELR3, ATL3, BPIFB6, CKMT2, TNFRSF4, TMEM143, USO1, SOX6, ESCO2, KDM4C, NEO1, ACAT2,
ENSG00000218226, ENSG00000267282, CDC23, WFDC12, ENSG00000259630, SLC5A3, ENSG00000279372, IRF2BPL, FOS, NDUFS3, GGH, AP000892.1, PDE4DIPP6, SYTL1, DHX38, WASHC3, UGDH-AS1, CCM2, CHRNG, SVIP, MAP3K8, MIR1275, GIGYF2, AL359711.2, PQBP1,
DCTD, AKR1C3, TFG, ENSG00000119812, SELENOOLP, MZT2B, LRRC37A3, PLK3, MTA1-DT, LINC01703, ADPRS, SDAD1P1, PPRC1, PXN-AS1, RINT1, BAX, PTK7, TELO2, GYG2, CTSC, BPIFB9P, BST2, FANCD2OS, VPS33B-DT, AC117394.2,
SH3PXD2B, IAH1, LLGL1, BRK1, ALDH1L1-AS2, AC007493.2, AL158163.1, SMARCAD1, ENSG00000251186, RN7SL105P, ARSK, RN7SL850P, AC034102.7, DZANK1, AP001893.3, AL583722.2, PCGF3, CBR3-AS1, GTF2F2, DDX10, ZNF24, LOC101929609, SLFN5, ZSWIM4, RDH5,
FLAD1, SMG5, B3GNT3, RAB11FIP5, LENG8, SLC27A1, USP49, SLC27A4, MT-TL1, GNL1, MIR548AW, WDR89, MAP3K14, TBC1D10C, GPR78, ATP8A2, ENSG00000176043, AC005586.2, TPM4, SANBR, ENSG00000260093, ALDH16A1, ZNF641, DTWD2, UNK,
MIR135A1, TTC28, ZNF337, E2F4, MEI1, COPS9, ENSG00000255966, MRPS21, KDM4D, MIR4322, ENSG00000228485, PLCB3, EXOSC7, RTN2, ITGA2, TRIM39, MAPK13, IL32, HMGN3, CCDC137, UROS, ATP1A1-AS1, ENSG00000260005, MIR6075, MINDY1,
EGLN2, ENSG00000242531, PPIB, TSSC4, MRPL51, SYN3, RAD50, OPN3, FBXO17, GTSE1-DT, SIDT2, TMEM42, KMT5C, KBTBD2, LINC02609, MSH6, CSTF3-DT, TIMM13, ENSG00000272931, RRS1-DT, TIMM17A, GEN1, AKIRIN2, ENSG00000227203, CRIM1-DT,
ATP6V0E2, ENSG00000268797, PRORP, PMAIP1, PEG3, AL691432.2, NUDT16-DT, ENSG00000273004, DDX49, JRKL, ENSG00000267334, ZNF518A, RFESD, MIR3936HG, MIR4492, RRAGC, PFDN4, SPCS2, RHEB, ZNF581, POLR2I, LIFR, ZBED3-AS1, GTF3C3, RNU7-27P,
DPP4, PHTF1, UBL7, AL138885.2, BTG4, CD68, CHCT1, COMMD10, TMEM204, TXNDC15, R3HDML-AS1, PDHX, ENSG00000279859, CHCHD4, DCBLD2, ENSG00000229127, APP, UBAC1, CIMAP1D, ENSG00000259475, PRDM10, TGFBI, PHAX, ENSG00000235449, KRTCAP3,
TCAF1, ENSG00000282827, BTBD10, PFN4, GARNL3, NLN, ABRAXAS2, AC013394.1, CDC45, ENSG00000282413, ZCCHC2, ENSG00000223519, MIR4309, CFAP298, RASSF1-AS1, SFXN5, TMEM232, TICAM2, WDR38, ENSG00000275673, FRMD3, DNMT3A, M6PR, C4B, ENSG00000218617,
ANKK1, ENSG00000260233, KRT8P33, FAN1, ENSG00000274430, AL451085.1, MED28-DT, AP000919.4, TMED5, RPL37A-DT, PRMT2IP, DNAJC19, LMBRD1, ENSG00000251550, GALE, LOC729732, TWF1, OBSL1, EXOSC5, PRXL2B, PPP2R5B, ARL6, PARPBP, GSDMB, LPAR6,
ENSG00000258474, MFN2, SDCBP, AL512604.3, MAPK6-DT, AC105137.2, AC093512.1, HNRNPA2B1, SNORA26, DNA2, HSPA9, SLC36A1, AMPD3, SNORD97, INTS6-AS1, AL160291.1, DUSP18, PMS1, HMG20B, ENSG00000214455, CCDC33, ENSG00000271538, SYT5, ENSG00000224604, LIN7B,
ENSG00000260572, WASHC2A, RAB5C, PRKAB1-AS1, ENSG00000228572, ENSG00000272969, SCARNA16, CEP131, ARRDC1, ENSG00000215023, RPLP1, TBCK, AL645608.8, PKD1P4, ENSG00000224086, CYP26C1, MRTFA, RNU2-2, FUT9, IMPA1, ENSG00000221990, NR1I2, SLC17A9, KRTAP5-AS1, PLD6,
ANKS6, CTNND2, YLPM1, CCDC81, DENND1A, A2M-AS1, PYROXD1, RPS17, PGBD1, NOS3, HSPA5, ENSG00000260882, QDPR, RN7SL34P, TOP2A, SLC26A1, ABITRAM, SUMO2, PPM1B, FAM133B, EIF5, ENSG00000258325, PARVA, ANAPC11, MMP25,
ARHGAP33, PRKY, PRPF31, GON4L, C9orf43, RNA5SP392, PILRB, SRSF1, DGUOK-AS1, REC8, C2orf15, MARCHF9, CLDN16, CARD8, AC104135.1, NETO2, MAT1A, SNX9, NUFIP2, DARS2, AC098934.4, MAP4, ENSG00000236200, ESD, SELENOM,
ZNF771, NKAIN4, PHLDA1-AS1, MILIP, PFKFB3-AS1, SUGCT, CA7, ADORA2B, RBL2, EFHC1, AC020765.2, IKZF3, ZSWIM2, NUDT19P4, OAZ2, CIDECP1, SHMT2, PCGF2, TMEM69, LYRM1, DHX35, COPS7A, AL592146.1, TGFBRAP1, SNHG31,
SLC25A3, AL157871.6, ENSG00000254271, SPAG7, SNORD64, FOXL1, EEFSEC, ACTB, KLRD1, BCL6, BTN3A1, HYMAI, AL109614.1, ENSG00000283590, ENSG00000271664, ASTN2, PRSS36, PRPF40B, RNF19A, KIFC1, DDR1, AC015819.1, LINC01600, ITPK1, AC018635.2,
CEP57, MIIP, MRPS28, ENSG00000227008, MRC2, PTDSS1, AMZ2, SPNS2, IRF9, AC015849.2, HGH1, CDKN3, C22orf23, IRAG2, SCARF2, NAPA, AF213884.3, AGPAT5, ACAP2, CD55, NT5DC3, CCPG1, ENSG00000253695, NOL8, AC009097.4,
EDEM1, PPP1R13B-DT, ENSG00000236018, CHCHD1, UBE2V1, ZDHHC13, PLEKHA6, LAMA5, AC093620.1, AC027682.6, AK7, AL354861.3, SNORA8, NCAPH2, PHLDB3, TAF9, AC004706.1, LETM1, AGO3, LATS1, TTC33, DDX42, HMGN2, PYY, EPG5,
ENSG00000249741, ZBTB3, PARM1, RBM14-RBM4, RPS5, ADCK5, FOXN3, TSKU-AS1, UBAP2, DDX47, LTBP1, DNAAF6, ACTR1B, UNC13D, LAPTM5, TRAPPC9, AQP6, SPATA1, AC242426.2, ENSG00000282988, NACA, TSPAN31, SNORD60, CHEK2, CCDC88C,
C4A, RNF14P3, PI4KA, ADAMTSL4, KLF16, AVEN, ZNF395, ENSG00000224897, XPOT, SH3RF1, B3GLCT, LOC105369885, GDF15, HUNK, MARCKS, VTN, CCDC183, COL20A1, AP2B1, SLC12A4, MTCL1, GPAT3, ENSG00000215440, TCIRG1, AC025271.4,
COL6A1, METTL14-DT, SLC9D1, HERPUD2, MIR5088, CHPT1, AC022167.2, CRLF3, E2F3, NARF-AS2, EXOSC1, TIPIN, SCRN2, NSUN4, WAC, SIM2, CAMTA2, ENSG00000256028, HCP5, RAB20, ENSG00000159216, GTF2A1L, MOCS3, TOP3B, AC020978.6,
MCF2L, SP1, TFB2M, TNK1, ENSG00000197912, DELE1, HSF1, AC109460.1, RAB5A, PDLIM2, CEP290, ITPRID1, SCO1, MAD1L1, MIR483, AL136309.4, ENSG00000234233, FBXL17, CEP72, TP53RK, PTENP1-AS, ARFGAP2, AC008735.2, ZNF420, ARHGAP29-AS1,
DVL2, ENSG00000254554, DCTN1, AC020978.5, SCG5, WDR77, AC091053.1, MYL6, MARCHF4, ATP23, TMEM138, PLIN3, MICAL1, HOXB-AS1, HMGN4, CDHR3, NFIB-AS1, ATL2, AKAP8, TM4SF19-AS1, PSMD9, POT1, ENSG00000235994, CAB39P1, ZNF516-AS1,
HIC1, ECE2, EMC1, MIR6069, CSF3R, HNRNPA3, AC093152.1, AL121772.3, MAD2L1BP, KLHDC3, ENSG00000240132, TPT1, TGFBR1, SLC17A5, NAE1, F3, PLEKHB2, LTBR, MIR6888, PTAR1, H2BC21, SYNGR3, AL513320.1, AMPD2, ENSG00000131152,
KIFC3, RPL8, ENSG00000203761, RN7SKP97, ZFYVE28, ENSG00000281501, ENSG00000267477, NEIL3, RPS13, TGS1, COPB2-DT, TRPV2, CARMIL2, AC100835.1, AC011498.1, PHACTR3, CEP95, SECISBP2L, ENSG00000259346, TMED4, KATNAL1, SF3A2, GADL1, RPL27P12, ANKRD54,
VWCE, ENSG00000261029, PHAF1, USF1, KCTD15, SLC26A11, UNC119, MRPS5, LINC01140, ISG15, TOE1, AC013403.2, TOMM6, AC040169.3, NFE2L3, ENSG00000279796, ABCF1, AC026495.1, LMTK2, LAMTOR1, ADPRHL1, CAPN1-AS1, HMOX2, LRRC73, CLNS1A,
ENSG00000233825, ATP6AP1-DT, ATE1, R3HDM4, NIPBL, ZNF350, APLP2, ADAM2, ENSG00000251184, AEN, SCAF8, NDUFAB1P1, SLC25A36, AC135050.5, RHBDL1, RNF217, TMEM68, LOC105369167, SNRPC, ENSG00000261864, SNORD1C, LNC-LBCS, ANKRD60, JRK, ENSG00000279613,
PCDH9, ENSG00000268784, CCND2, MRPS30, CHRNE, LOC124904072, ENSG00000279322, ZNF432, MIR3143, MTA1, PREPL, H2BC3, PCOLCE, FBXO34-AS1, GTF3A, CELF4, NME2, CHMP2A, INTS11, SNHG4, MTHFSD, SNORD30, CENPV, CC2D2B, ENSG00000273269,
RNF145, GLMP, ZKSCAN3, NOP9, MYL6B-AS1, FUT4, RPRM, DSP, COG6, ENSG00000229970, TMEM121, PTP4A3, MSH4, LOC105372146, USP8, PLSCR2, SRSF10, SETD4, CCDC34, LINC00886, ZNF516, NIBAN2, PCLAF, DONSON, AC115618.1,
RFK, TBPL1, FMNL2, SYNM, NOS1AP, LOC730668, CCDC106, PNCK, C1QBP, KRTCAP2, SELENON, ACTR2, PHLPP2, HASPIN, OGFOD2, COLCA1, MIR4508, LINC00327, H2AZ2-DT, H2AC8, TXNDC17, ZNF426-DT, INPP5D, AC120498.9, MIGA2,
ERAP1, MED19, TMEM63B, FAM110C, TTC39C, PELO, LMNA, EPB41L4B, SPOCK2, TRIP11, TTL, ENSG00000279495, ENSG00000234509, ZNF343, ENSG00000280233, ENSG00000267475, CTRL, SPACA9, CCDC146, DPYSL4, CARD19, PLAGL1, KREMEN2, SEZ6, AP001062.2,
GFI1, LOC105377155, C1orf50, ENSG00000277498, GPN1, CRK, WDR12, LINC01503, DTYMK, ENSG00000230769, FGFR2, ALAS1, COBL, CALR, POLR2F, MAFF, GCLC-AS1, URB2, TRIB1, SLC44A2, AC026471.3, ENSG00000223509, MAGI2-AS3, TXNRD1, THNSL1,
SPX, FOXP2, VTA1, RPL36P20, SIAH2, PPAN, CELSR1, BMP2K-DT, GALNT13, SLC2A1, RN7SL32P, SLC25A28, GALK2, MEST, AC012313.7, RUSF1-DT, RPS15, CHDH, MIR4726, OSBPL8, AL139317.3, AKAP9, QRICH2, PRKG1, LNCTAM34A,
POP1, SNORD19, RAB9A, MXRA7, ENSG00000177337, POP7, ENSG00000228998, ASB1, CD83, ABCG4, RAPSN, RMDN1, CCT8, ENSG00000239528, GUK1, TRIM23, NADK2, IKBKB-DT, ORMDL2, KLC4, TM9SF1, UFSP1, CD164, DSCAML1, MIR4535,
TPI1P2, REST, AC003102.1, HLA-B, ATP6V1G1, HDLBP, TMEM132A, ENSG00000205360, THOC3, RHPN1, ORAI2, PEX13, SEMA3F, CBX3P2, DPM1, NXPE3, CLTA, GAD1, TANC1, IGF1R, THTPA, GCDH, RARRES1, NEK7, AC111170.2,
KCTD7, PEX11A, ATR, ENSG00000266969, ZNF276, LPXN, AC016405.2, FKBP4, PELP1, SAR1B, RBM26-AS1, ITK, CAPN12, SNORA19, CRACR2B, PRPF39-DT, LINC02280, PARD6A, ARHGAP17, ACAD9, RAB3IP, HEY1, PRSS41, ANKRD53, UGT2B7,
SPA17, COPS3, HSPE1, NAXD-AS1, MRPS2, CACUL1, ENSG00000258465, DHRS4, MIR6790, INKA1, ILF3, RIMKLB, ITGB5, AC012676.4, ZHX1-C8orf76, CFAP73, MPND, CDK10, LOC389602, MPC1, PLXNA1, PFDN6, NPTXR, GOLIM4, LINC03015,
ZNF747, NALF2, MFSD2B, ELMOD2, MRPS9-AS1, PYCR2, FSD1L, MPDZ, NXN, PRKCD, NDUFA6-DT, CSRNP1, CYSRT1, DOK3, PPP2R5A, ARL1, NLGN2, IDH1-AS1, CTBP2, PRRT1B, FBLN7, LOC729654, AC087289.1, ENSG00000235734, TMEM248,
NUMBL, APTR, ABCD4, ZNF451, C17orf75, ENSG00000267852, ENSG00000243679, PHACTR3-AS1, PPP6R3, CYP2D8P, ENSG00000226747, USP3, SLC25A42, AL160006.1, C12orf43, PHACTR2, ENSG00000259788, TUBGCP2, RNU6-387P, HINT2, WNT3, EHBP1L1, ENSG00000213133, PNN-AS1, AC108673.2,
MDM4, FKBP11, GGPS1, INSL6, PDE7A, OXER1, MINPP1, ATAD2, PATL1, ENSG00000186448, SLC7A6, CLIC1, MAN1B1, ADSS2, TSSK6, CHD8, C3orf18, AP001619.1, EVA1B, LMBRD2, ENSG00000225234, CBX3, TTC23L, NFATC4, CTSO,
RPUSD1, PSMB9, CARD10, CNOT9, SHF, AC125807.2, CASKIN2, METAP1, AL391262.1, CFAP263, GPS1, PDXP-DT, SNORD58B, DEGS2, YIPF2, HOXA10-AS, SNORA48, MTRES1, HMGCL, KANSL1L, LINC01909, ZBTB38, EOGT, H2AC6, FAM219A,
SYT15, ZNF234, ENSG00000272772, SWSAP1, ASCC1, THOC2, LINC00620, AL359915.1, AC134312.4, C10orf88B, ENSG00000277269, PTP4A1, CHTF8, HECTD1, CORO1B, NMT1, LIMD2, USB1, BX255925.1, KMT5A, LSR, AC010883.1, B4GALT1, FNBP1L, SUDS3,
ENSG00000271711, VPS8, BLCAP, SENP1, LGR5, ENSG00000258285, LOC105370532, CHKB-DT, AC063976.1, CCDC3, TUBB, ENSG00000260932, PSMF1, ARID2, SNRPF-DT, APMAP, ENSG00000223791, TRAM2, RAB30-DT, RAB4A, SCT, ZDHHC21, FZR1, RPL8P5, PDIA3,
IRF2BP1, CDC25C, BACH2, LOC124904917, EEF1A1P44, NR4A1, ARPC4, GRTP1-AS1, TIMM21, SNHG29, AL162171.1, RFX5, AC010336.2, MIR320A, AC010618.2, HHAT, ZNF408, CUL9, ZNF563, ENSG00000242337, PHKB, ENSG00000273217, SRGAP1, AL732437.1, OGFRL1,
ENSG00000236540, ZNF45, FAM86C1P, H3C9P, PSD2-AS1, EP300, SLIRP-OT1, ENSG00000224614, MIR3918, NAA38, CEP76, IBA57-DT, AKAIN1, PCIF1, SMURF2, ZNF211, HNRNPDL, AIG1, THAP12, ENSG00000249098, GEMIN4, AC091045.1, GET4, HDDC3, ARL6IP1,
AC011498.6, WDR81, TRAPPC6B, EPAS1, RCN1, ENSG00000245059, ENSG00000276548, MET, RIN2, RBM4, IER5L, ENSG00000237017, KRABD3, PSMD4, ENSG00000232334, AL136295.2, AHDC1, FCHO2, PPL, SLC23A3, PAN2, USP10, USP27X, TTLL3, AL137798.1,
VAMP7, CLCN5, RNU5E-6P, AL160411.1, ENSG00000237854, ENSG00000231770, DNAJC16, PHLDA3, ENSG00000280160, CACNB3, ENG, PTPRE, CHST3, RIC1, NOL4L-AS1, ZFAND3-DT, KRT19, UBE2E2-DT, ATOX1, SOCS3-DT, ENSG00000253799, ENSG00000279187, PRMT3, CHMP1B, RAP1GDS1,
MACROH2A1, PPIF, AC119427.1, ZNF48, ENSG00000283352, ENSG00000281620, NCEH1, MAX, LINC02583, GPT, AC019103.1, EMC6, YWHAH, RNY1P16, MORC4, ENSG00000251604, RSPRY1, RILP, PRELID3BP5, ADAM11, GCM2, EIF3K, ENSG00000272195, HYOU1, AC211476.2,
POLA2, AC005224.1, AZIN2, PTTG1, NPAS3, POLK, ENSG00000226644, IL5, ANO6, SFT2D3, ENSG00000230695, ABHD1, VRTN, HERC4, LINC02851, AC110285.5, AJ009632.2, LDAF1, GRAMD2A, ARHGEF11, ORC3, ENSG00000224916, COX10, SLC35A2, ENSG00000260156,
GSS, PRSS27, TALDO1, NDFIP2-AS1, ENSG00000234688, CDK2, GSN-AS1, ENSG00000257477, SLC25A40, CEP19, MRAP-AS1, AL139246.5, OSBPL7, RBM28, CEP15, APBA3, CASTOR3P, MYNN, LDLR, MARCHF6, RPL37A, ENSG00000234535, RIMS4, TUT4, RTN4RL1-AS1,
HCLS1, EML3, AC068205.2, PUS10, SCCPDH, TIPE1, RALY, KCNIP2, RAB36, AC138811.1, DLG1-AS1, ADH1B, LOH12CR2, LINC01815, DRC5, SH3RF3, ARHGEF40, UNG, ANGEL2, TLK2, RNF157, RN7SKP22, DHFR2, TIMM29, PGBDF,
ARPC5L, SHANK2-AS1, ZC4H2, RBM26, TRIM33, KMT2C, BLACAT1, FBN3, MAPK3, AC136475.4, USP7-AS1, FKBP10, MIR4479, ANKS1A, RNU6-925P, ABLIM2, SPR, AC090198.1, ENSG00000280394, PET117, MMP23B, RB1-DT, LINC02506, RNA5SP155, TEX261,
ZNF646, AC110769.1, MST1R, PTOV1P1, ENSG00000256206, SLC25A16, PHF12, MUTYH, FBXO6, LINC01132, SHC1, ENSG00000256591, AKTIP, KAT2A, ENSG00000267375, MSR1, FTH1, PEF1, FBXL2, ENSG00000271163, RNU6-506P, SLC39A5, KIF3A, ACSF3, GIGYF1,
ENSG00000254706, MAN1A2, CPNE2, ENSG00000273142, NLK, SNORD56, PPP1R16A, NEAT1, CCDC62, ZNF485, MIR3132, METTL23, TIGAR, MIR183, TUBE1, EEF1D, FAUP4, S1PR2, H6PD, SKIC2, PDZD2, RORA-AS1, CNOT4, AL357033.3, MIB2,
DSN1, ENSG00000278643, CLIP3, GCN1, AGTR1, EBF1, AP001267.2, ENGASE, PRDX2, BMS1P4-AGAP5, ZC3H4, VAMP1, SNAPC5, AC064836.3, ZNF701, SUGT1, ZNF529-AS1, NUDT22, ENSG00000259461, ITPRID2, AC010913.1, PPP2CA, VRK1, AC016876.3, ASB16,
TAFA5, LRP5L, CYP2R1, FAM180B, NKAPD1, NFIA, SYNCRIP, ENSG00000261779, NIPSNAP1, ENSG00000223725, AF129075.2, SPRYD3, RTN4IP1, PPP1R12A-AS1, ENSG00000248275, NAA30, PSEN2, ABCA17P, HROB, TIMM50, QSOX1, ARL8BP1, CFAP221, C22orf46P, SHCBP1,
PI4KAP2, SLC29A2, AL161772.1, RPL28, GAPDH, MED17, ENSG00000182814, LPIN2, ATP6V0E2-AS1, EXOSC4, CCAR2, NFE2, ABCC10, TLCD4, ENSG00000269755, ENTREP3, DNAJC24, QRSL1, GRINA, WDR4, ENSG00000168852, ENSG00000271938, PROX1-AS1, HIF1A, SPPL2A,
TBC1D10B, CSNK2A1, MTRF1L, TMCO6, WNT5B, SCN1B, AC115099.1, AKAP7, HNRNPU, TFAP4, PSMD13, PLEKHO2, RAB3A, CEP135, SLC12A9, SSTR5-AS1, SOX12, CUEDC2, ENSG00000241622, PSMA5, WWP1-AS1, NCOR1, NBPF11, WHSC1L2P, ENSG00000270532,
SOD2, CDCA8, ZDHHC22, PKD2, MIR6865, PAQR9, BTBD16, DCTN5, SFXN3, HTD2, CAMKK2, EHHADH, ENSG00000259144, PRR18, BORCS8, NUMA1-AS1, ACTG1, CDH2, GDF7, TMEM147-AS1, EDRF1-DT, WWC1, SLC5A6, DECR1, FGGY,
ADCY6-DT, MIR4530, ADCY10P1, RAB12, RNF34, LINC02674, STK40, CCNYL1, TFB1M, GPR160, PRMT1, GDNF, FDX2, POLR3D, ENSG00000255136, IMPACT, MST1L, PAPLN, ENSG00000273137, EIF2AK1, POLR2J3-UPK3BL2, AC001226.1, ID2-AS1, RPL13, TMEM184B,
SNX8, UBE2S, CEBPG, AC010422.2, ATRN, H3C12, ENSG00000203497, CNOT7, ZBTB20, ENSG00000242960, AL021878.2, ENSG00000229666, ENSG00000249249, MT-TP, VAX2, FAM135A, NDUFAF1, ENSG00000159239, HDAC7, SH3YL1, PAOX, FST, RPAIN, ENSG00000279901, MIR199B,
VPS36, PDIA4, KHDC4, GLB1, SLC30A5, EFNA1, SEMA6C, GRIN2A, ENSG00000262920, PASK, MIR6781, RHBDD3, DHX30, ENSG00000267592, GCSH, SAP30L-AS1, SETD2, SPATA13, LOC124900339, PSMD12, ENSG00000188002, ENSG00000234770, NDUFA12, ZNF789, MIR6825,
DRC9, LOC105374989, ENSG00000247049, DPCD, ETFB, AC092567.1, AC103952.1
